VBP1 (Homo sapiens): relations recorded in curated interaction databases

VBP1 interacts with AARS2 (BioGRID) [PMID 31536960]; ABLIM1 (IntAct/BioGRID) [PMID 26496610]; ACTB (HPRD) [PMID 14634002]; ACTR1A (BioGRID) [PMID 34079125]; ACTR3 (BioGRID) [PMID 34079125]; AIMP2 (BioGRID) [PMID 35546148]; AIRIM (IntAct/BioGRID) [PMID 32296183]; ALDH1B1 (BioGRID) [PMID 31536960]; ALDH2 (BioGRID) [PMID 31536960]; ALK (IntAct/BioGRID) [PMID 35384245]; ANAPC15 (IntAct/BioGRID) [PMID 26496610]; ANP32A (BioGRID) [PMID 22863883]; ARF1 (DIP) [PMID 21572988]; ARHGAP32 (BioGRID) [PMID 33961781]; ARPC1B (BioGRID) [PMID 22863883]; ARPC4 (BioGRID) [PMID 22863883]; BAP1 (IntAct/BioGRID) [PMID 26496610, 35446349]; BECN1 (IntAct) [PMID 32814053]; BRD4 (BioGRID) [PMID 32416067]; BRF1 (IntAct/BioGRID) [PMID 26496610]; BTRC (BioGRID) [PMID 25900982]; CBS (BioGRID) [PMID 26344197]; CCDC8 (DIP) [PMID 21572988]; CCNF (BioGRID) [PMID 36114006]; CCT2 (DIP/BioGRID) [PMID 21572988, 24981860, 35271311].
VBP1 interacts with CCT3 (DIP/BioGRID) [PMID 21572988, 24981860]; CCT4 (BioGRID) [PMID 24981860]; CCT5 (BioGRID) [PMID 24981860]; CCT6A (DIP/BioGRID) [PMID 21572988, 24981860]; CCT6B (DIP) [PMID 21572988]; CCT7 (DIP/BioGRID) [PMID 21572988, 24981860]; CCT8 (BioGRID) [PMID 24981860]; CFTR (IntAct) [PMID 36012204]; CLINT1 (BioGRID) [PMID 35271311]; CLNS1A (BioGRID) [PMID 22939629]; COPRS (IntAct/BioGRID) [PMID 28514442, 33961781]; CUL1 (DIP) [PMID 21572988]; CUL2 (DIP) [PMID 21572988]; CUL4A (BioGRID) [PMID 30945288]; CUL7 (DIP) [PMID 21572988]; DARS1 (BioGRID) [PMID 22939629]; DCAF11 (BioGRID) [PMID 37689310]; DCAF12 (BioGRID) [PMID 37689310]; DCAF4 (BioGRID) [PMID 37689310]; DCAF5 (IntAct/BioGRID) [PMID 26186194, 28514442, 33961781]; DCAF6 (BioGRID) [PMID 37689310]; DCAF7 (IntAct/BioGRID) [PMID 27705803, 35016035, 37689310]; DCUN1D1 (BioGRID) [PMID 26344197]; DDIT4L (IntAct/BioGRID) [PMID 32296183]; DEFB123 (BioGRID) [PMID 33961781].
VBP1 interacts with DHFR2 (BioGRID) [PMID 34079125]; DIABLO (BioGRID) [PMID 31536960]; DUSP16 (BioGRID) [PMID 27432908]; DUSP8 (BioGRID) [PMID 27432908]; DUSP9 (BioGRID) [PMID 27432908, 28675297]; DYNC1I1 (BioGRID) [PMID 28718761]; DYNC1I2 (BioGRID) [PMID 28718761, 34079125]; EEF1AKMT3 (BioGRID) [PMID 23349634]; EFHC1 (IntAct/BioGRID) [PMID 32296183]; EGLN3 (BioGRID) [PMID 26972000]; ENKD1 (IntAct/BioGRID) [PMID 32296183]; EPM2A (BioGRID) [PMID 28675297]; EPRS1 (BioGRID) [PMID 22939629]; ERCC8 (BioGRID) [PMID 37689310]; EWSR1 (BioGRID) [PMID 24999758]; EYA4 (BioGRID) [PMID 28675297]; FBXW8 (IntAct/DIP/BioGRID) [PMID 21572988]; FGF1 (IntAct/BioGRID) [PMID 32296183]; FH (BioGRID) [PMID 31536960]; FKBP6 (IntAct/BioGRID) [PMID 25036637]; FLNA (BioGRID) [PMID 26344197]; FLNB (BioGRID) [PMID 26344197]; FOXI1 (IntAct/BioGRID) [PMID 35140242]; FOXO1 (BioGRID) [PMID 36964488]; FZR1 (BioGRID) [PMID 33306668].
VBP1 interacts with GABPB1 (IntAct) [PMID 32814053]; GARS1 (BioGRID) [PMID 22939629]; GDI1 (BioGRID) [PMID 35271311]; GLIS2 (IntAct/BioGRID) [PMID 32296183]; GNB2 (IntAct/BioGRID) [PMID 28514442, 33961781, 37689310]; GOLPH3 (BioGRID) [PMID 26344197]; GPANK1 (IntAct/BioGRID) [PMID 32296183]; GRWD1 (BioGRID) [PMID 37689310]; GSPT1 (IntAct/BioGRID) [PMID 28514442, 33961781]; HDAC1 (IntAct/BioGRID) [PMID 23752268, 24981860, 31980649]; HDAC2 (BioGRID) [PMID 24981860]; HSPA1A (BioGRID) [PMID 32687490]; HSPA1B (BioGRID) [PMID 32687490]; HSPA7 (BioGRID) [PMID 32687490]; IARS1 (BioGRID) [PMID 22939629]; IARS2 (BioGRID) [PMID 31536960]; IKZF3 (IntAct/BioGRID) [PMID 32296183]; IRAK1 (IntAct/BioGRID) [PMID 32707033]; KARS1 (BioGRID) [PMID 22939629]; KATNB1 (BioGRID) [PMID 37689310]; KLHL26 (BioGRID) [PMID 33961781]; KRTAP13-3 (BioGRID) [PMID 33961781]; L3MBTL3 (IntAct) [PMID 32814053]; LMO1 (IntAct/BioGRID) [PMID 32296183]; LMO2 (IntAct/BioGRID) [PMID 32296183].
VBP1 interacts with LMO3 (IntAct/BioGRID) [PMID 32296183]; MALT1 (BioGRID) [PMID 33961781]; MAP3K3 (IntAct) [PMID 14743216]; MAP4 (BioGRID) [PMID 35271311]; MAPK7 (IntAct/BioGRID) [PMID 23602568, 31980649, 32707033]; MAPT (IntAct) [PMID 35063084]; MEOX2 (BioGRID) [PMID 32296183]; MISP (IntAct/BioGRID) [PMID 32296183]; MKNK2 (BioGRID) [PMID 16856496]; MSH4 (BioGRID/HPRD) [PMID 12591739, 23964080]; MST1R (IntAct/BioGRID) [PMID 35384245]; MTM1 (BioGRID) [PMID 27432908]; MYOZ1 (IntAct/BioGRID) [PMID 32296183]; NAA40 (BioGRID) [PMID 33916271]; NAB2 (BioGRID) [PMID 22939629]; NEK10 (IntAct/BioGRID) [PMID 32707033]; NRBP2 (IntAct/BioGRID) [PMID 32707033]; NT5C (BioGRID) [PMID 33961781]; NUBP2 (BioGRID) [PMID 22939629]; NUP43 (BioGRID) [PMID 26912792]; OBSL1 (DIP) [PMID 21572988]; PABIR2 (BioGRID) [PMID 33961781]; PAN2 (IntAct/BioGRID) [PMID 19615732]; PCGF3 (IntAct/BioGRID) [PMID 27705803]; PDCD5 (DIP) [PMID 21572988].
VBP1 interacts with PDRG1 (IntAct/BioGRID) [PMID 26496610, 28514442, 33961781]; PEX7 (IntAct/BioGRID) [PMID 26186194, 28514442, 33961781]; PFDN1 (IntAct/BioGRID/HPRD) [PMID 14634002, 24981860, 26344197, 26496610, 28514442, 33961781]; PFDN2 (IntAct/BioGRID/HPRD) [PMID 14634002, 22863883, 22939629, 24981860, 25036637, 26344197 and 6 more]; PFDN4 (IntAct/BioGRID/HPRD) [PMID 14634002, 22863883, 22939629, 24981860, 25416956, 26344197 and 6 more]; PFDN5 (IntAct/DIP/BioGRID/HPRD) [PMID 14634002, 21572988, 22844532, 22863883, 22939629, 24981860 and 7 more]; PFDN6 (IntAct/BioGRID/HPRD) [PMID 14634002, 22863883, 22939629, 24981860, 26344197, 26496610 and 3 more]; PHKB (IntAct/BioGRID) [PMID 28514442, 33961781]; PIK3R3 (IntAct/BioGRID) [PMID 21900206]; PIK3R4 (IntAct/BioGRID) [PMID 32707033]; PLD2 (BioGRID) [PMID 35007762]; PNMA1 (IntAct/BioGRID) [PMID 25416956]; POC1A (IntAct/BioGRID) [PMID 26638075]; POC1B (IntAct/BioGRID) [PMID 26638075]; PPA1 (BioGRID) [PMID 35831314]; PPP2CB (IntAct/BioGRID) [PMID 19156129]; PPP3CA (BioGRID) [PMID 22863883]; PRKAB2 (IntAct/BioGRID) [PMID 32296183]; PRKAG3 (IntAct/BioGRID) [PMID 32707033]; PRPF19 (BioGRID) [PMID 29395067]; PRPF4 (IntAct/BioGRID) [PMID 19615732]; PSMC2 (BioGRID) [PMID 22939629]; PTPN14 (BioGRID) [PMID 33961781]; PTPN21 (IntAct/BioGRID) [PMID 27880917]; QARS1 (BioGRID) [PMID 22939629].
VBP1 interacts with RABGGTA (BioGRID) [PMID 22863883]; RC3H2 (BioGRID) [PMID 30209976]; RCCD1 (IntAct/BioGRID) [PMID 24981860]; RNASEH2B (BioGRID) [PMID 26344197]; RNF31 (BioGRID) [PMID 27545878]; SAMM50 (BioGRID) [PMID 32877691]; SEC24B (BioGRID) [PMID 26344197]; SEPTIN11 (BioGRID) [PMID 35831314]; SGF29 (IntAct/BioGRID) [PMID 28514442, 33961781]; SKIC2 (BioGRID) [PMID 24981860]; SKIC3 (BioGRID) [PMID 24981860]; SKIC8 (IntAct/BioGRID) [PMID 24981860, 33961781, 37689310]; SKP1 (DIP) [PMID 21572988]; SMAP2 (BioGRID) [PMID 29395067]; SNRNP40 (BioGRID) [PMID 37689310]; SSB (BioGRID) [PMID 22863883]; STK26 (IntAct/BioGRID) [PMID 28514442, 33961781]; STYXL1 (BioGRID) [PMID 28675297]; SULT1B1 (IntAct) [PMID 32814053]; SUOX (IntAct/BioGRID) [PMID 32296183]; SUPT6H (IntAct/BioGRID) [PMID 28514442, 33961781]; SWSAP1 (IntAct) [PMID 31665741]; TCEANC (IntAct/BioGRID) [PMID 32296183]; THAP3 (IntAct) [PMID 32814053]; TIPARP (BioGRID) [PMID 35439318].
VBP1 interacts with TNPO1 (BioGRID) [PMID 22863883]; TRIM67 (BioGRID) [PMID 36215168]; TRIP13 (DIP) [PMID 21572988]; TRMT1 (BioGRID) [PMID 22939629]; TSC22D4 (IntAct/BioGRID) [PMID 32296183]; TTC33 (BioGRID) [PMID 24981860]; TTLL12 (BioGRID) [PMID 22863883]; TUBA1A (IntAct/BioGRID) [PMID 27291054, 29568061, 34079125]; TUBA1B (BioGRID) [PMID 35271311]; TUBA3E (IntAct/BioGRID) [PMID 20360068]; TUBA4A (BioGRID) [PMID 34079125]; TUBB (BioGRID) [PMID 34079125]; TUBB3 (IntAct) [PMID 27291054]; TUBB4B (IntAct/BioGRID) [PMID 20360068, 35271311]; TXNDC12 (BioGRID) [PMID 26344197]; UBA1 (BioGRID) [PMID 31536960]; UBL7 (IntAct/BioGRID) [PMID 25416956, 28514442, 32296183, 33961781]; UBQLN2 (BioGRID) [PMID 22863883]; UHMK1 (IntAct/BioGRID) [PMID 32707033]; VCP (BioGRID) [PMID 23964080]; VEZF1 (IntAct/BioGRID) [PMID 32296183]; VHL (BIND/BioGRID/HPRD) [PMID 8674032, 12169691, 23964080, 29121446, 33137104]; VIRMA (BioGRID) [PMID 29507755]; WDR48 (BioGRID) [PMID 33961781]; WDR5 (BioGRID) [PMID 37689310].
VBP1 interacts with WDR82 (BioGRID) [PMID 37689310]; WDTC1 (BioGRID) [PMID 37689310]; WSB2 (BioGRID) [PMID 37689310]; XPNPEP1 (BioGRID) [PMID 26344197]; XRCC6 (IntAct/BioGRID) [PMID 21900206]; YWHAE (BioGRID) [PMID 31536960]; ZNF232 (IntAct) [PMID 32814053]; ZNF268 (IntAct/BioGRID) [PMID 26496610]; ZNF410 (IntAct/BioGRID) [PMID 32296183]; ZNF488 (IntAct) [PMID 32814053]; ZNF576 (IntAct/BioGRID) [PMID 32296183]; ZNF581 (IntAct) [PMID 32814053]; ZRANB1 (BioGRID) [PMID 35944360].
VBP1 is in a complex with PFDN1 (IntAct/CORUM) [PMID 12456645, 14634002, 14681455, 31738558, 32699605]; PFDN2 (IntAct/CORUM) [PMID 12456645, 14634002, 14681455, 31738558, 32699605]; PFDN4 (IntAct/CORUM) [PMID 12456645, 14634002, 14681455, 31738558, 32699605]; PFDN5 (IntAct/CORUM) [PMID 12456645, 14634002, 14681455, 31738558, 32699605]; PFDN6 (IntAct/CORUM) [PMID 12456645, 14634002, 14681455, 31738558, 32699605].